MIGALASTAT
Homo sapiens, DGIdb

Targets (5):
- GBA1 (glucosylceramidase beta 1): DTC
- HP (haptoglobin): TTD
- HNRNPH2 (heterogeneous nuclear ribonucleoprotein H2): PharmGKB
- GLA (galactosidase alpha): modulator; ChEMBL, FDA, PharmGKB, TTD, TdgClinicalTrial
- GAA (alpha glucosidase): inhibitor; DTC, GuideToPharmacology
